PELI2
Homo sapiens, miEAA, miRTarBase mature

microRNAs (8):
- hsa-miR-377-3p
- hsa-miR-151a-5p
- hsa-miR-34b-3p
- hsa-miR-222-3p
- hsa-miR-498-5p
- hsa-miR-362-3p
- hsa-miR-329-3p
- hsa-miR-335-5p
